PMC6002380 F4
Homo sapiens, Enrichr library PFOCR Pathways 2023

Study: PMC6002380
Set type: genes read from a pathway figure of a published paper
Resource: https://pfocr.wikipathways.org/

Genes (10):
- CARD9 (caspase recruitment domain family member 9)
- CASP1 (caspase 1)
- CCL12
- CCL2 (C-C motif chemokine ligand 2)
- CXCL1 (C-X-C motif chemokine ligand 1)
- NOD2 (nucleotide binding oligomerization domain containing 2)
- TAB1 (TGF-beta activated kinase 1 (MAP3K7) binding protein 1)
- TAB2 (TGF-beta activated kinase 1 (MAP3K7) binding protein 2)
- TAB3 (TGF-beta activated kinase 1 (MAP3K7) binding protein 3)
- TRIP6 (thyroid hormone receptor interactor 6)
